# hereditary spherocytosis type 3

Organism: Rattus norvegicus
Source: Alliance of Genome Resources disease annotations
Evidence codes: IEA electronic annotation

A hereditary spherocytosis that has material basis in an autosomal dominant mutation of the SPTA1 gene on chromosome 1q23.1.

Associated genes (1):
- Spta1 (spectrin, alpha, erythrocytic 1): implicated via orthology, IEA based on SPTA1 (Hsa), Spta1 (Mmu)

Identifier: DOID:0110918
Synonyms: hereditary spherocytosis 3; HS3; SPH3; spherocytosis type 3; spherocytosis type 3, autosomal recessive
Parent terms: is a autosomal recessive disease; is a hereditary spherocytosis
